# microcytic anemia

Organism: Mus musculus
Source: Alliance of Genome Resources disease annotations
Evidence codes: IEA electronic annotation; TAS traceable author statement

An anemia that is characterized by a low normal mean corpuscular volume (MCV) (less than 80 fL) and is defined by the presence of small, often hypochromic, red blood cells in a peripheral blood smear.

Associated genes (3):
- Tmprss6 (transmembrane serine protease 6): implicated via orthology, IEA based on TMPRSS6 (Hsa)
- Mx2 (MX dynamin-like GTPase 2): implicated via orthology, IEA based on VPS1 (Sce)
- Dnm2 (dynamin 2): implicated, TAS (Dnm2<Rbc12>) PMID:28466468

Further genes annotated to more specific terms (79):
Abcb7, Alas2, Alb, Apob, Apoe, App, Atp7a, Atrx, Bcl11a, C1qa, Calr, Cfb, Col1a1, Crp, Cst3, Ephb4, Fcgr2b, Fcgr3, Fn1, Gata1, Gh, Glrx5, Gpx1, Gsr, Gstm1,
Gstm2, Gstm3, Gstm6, Gstt1, H2-Ab1, Hamp, Hamp2, Hba, Hba-a1, Hba-a2, Hbb, Hbb-b1, Hbb-b2, Hbb-bh0, Hbb-bh1, Hbb-bh2, Hbb-bs, Hbb-bt, Hbs1l, Hfe, Hp, Hscb, Hspa9, Igfbp3, Il1a,
Il1b, Il6, Ins1, Ins2, Ireb2, Itga2, Kat5, Klf1, Lars2, Lbr, Mb, Mdfic, Piezo1, Pon1, Ppp1r15a, Pus1, Rr320, Sftpa1, Slc11a1, Slc11a2, Slc25a38, Slc40a1, Slc4a1, Tert, Tfrc,
Tnf, Trf, Trnt1, Yars2

Identifier: DOID:11252
Synonyms: Anemia, Hypochromic Microcytic, with Defect in Iron Metabolism; IRIDA; Iron-Handling Disorder, Hereditary; Iron-Refractory Iron Deficiency Anemia; Pseudo-Iron-Deficiency Anemia; TMPRSS6-RELATED CONDITION
Parent terms: is a anemia
Child terms with annotated genes: hypochromic microcytic anemia (26); thalassemia (50); hemolytic disease of the fetus (6); sideroblastic anemia (11)
